LAIR2 (Homo sapiens): relations recorded in curated interaction databases

LAIR2 interacts with AGRN (BioGRID) [PMID 33961781]; ARRB1 (BioGRID) [PMID 12393857]; ARRB2 (BioGRID) [PMID 12393857]; C1QL1 (BioGRID) [PMID 33961781]; COL12A1 (BioGRID) [PMID 33961781]; COL13A1 (BioGRID) [PMID 33961781]; COL14A1 (BioGRID) [PMID 33961781]; COL17A1 (BioGRID) [PMID 33961781]; COL18A1 (BioGRID) [PMID 33961781]; COL1A1 (BioGRID) [PMID 33961781]; COL26A1 (BioGRID) [PMID 33961781]; COL2A1 (BioGRID) [PMID 33961781]; COL3A1 (BioGRID) [PMID 33961781]; COL4A1 (BioGRID) [PMID 33961781]; COL4A2 (BioGRID) [PMID 33961781]; COL4A4 (BioGRID) [PMID 33961781]; COL4A6 (BioGRID) [PMID 33961781]; COL5A1 (BioGRID) [PMID 33961781]; COL5A2 (BioGRID) [PMID 33961781]; COL6A1 (BioGRID) [PMID 33961781]; COL6A2 (BioGRID) [PMID 33961781]; COL6A3 (BioGRID) [PMID 33961781]; COLEC12 (BioGRID) [PMID 33961781]; COLGALT2 (BioGRID) [PMID 33961781]; CRYBG1 (BioGRID) [PMID 33961781].
LAIR2 interacts with CRYGS (BioGRID) [PMID 33961781]; CUL2 (BioGRID) [PMID 33961781]; DSG4 (BioGRID) [PMID 33961781]; EMILIN1 (IntAct/BioGRID) [PMID 25416956, 32296183]; FN1 (BioGRID) [PMID 33961781]; GBA1 (BioGRID) [PMID 33961781]; HEPHL1 (BioGRID) [PMID 33961781]; LAMA5 (BioGRID) [PMID 33961781]; LANCL2 (BioGRID) [PMID 33961781]; LCN2 (IntAct/BioGRID) [PMID 32296183]; LYG2 (BioGRID) [PMID 33961781]; MECOM (BioGRID) [PMID 33961781]; PDIA4 (BioGRID) [PMID 33961781]; PDIA5 (BioGRID) [PMID 33961781]; PLOD3 (BioGRID) [PMID 33961781]; SCARA3 (BioGRID) [PMID 33961781]; SGTA (IntAct/BioGRID) [PMID 25416956, 32296183]; UBQLN1 (IntAct/BioGRID) [PMID 32296183]; UBQLN2 (IntAct/BioGRID) [PMID 32296183]; VHL (BioGRID) [PMID 33961781]; VSIG8 (BioGRID) [PMID 33961781]; VWA1 (BioGRID) [PMID 33961781]; WDR45B (BioGRID) [PMID 33961781]; YAP1 (BioGRID) [PMID 33961781].